MPO Gene-Phenotype Associations
Organism: Mus musculus (genes given as human orthologs)
Source: Harmonizome
observed phenotypes of transgenic mice collected from mouse phenotyping studies

abnormal neural tube marginal layer morphology: CUX2
  any structural anomaly of the outermost layer of the neural tube that contains nerve fibers and will form the white matter (Mammalian Phenotype Ontology, MP_0009691)
increased hibernoma incidence: PINX1, TP53
  greater than the expected number of a benign neoplasm derived from brown fat occurring in a specific population in a given time period (Mammalian Phenotype Ontology, MP_0010344)
enlarged uterine horn: IGF2R
  increased size of the uterine horn (Mammalian Phenotype Ontology, MP_0011873)
decreased brain internal capsule size: ANK2
  reduced size of the area of white matter in the brain that lies between the lenticular and caudate nuclei, and contains a group of myelinated ascending and descending axonal fiber tracts that connects the cerebral cortex to the brain stem and spinal cord (Mammalian Phenotype Ontology, MP_0012462)
abnormal cerebellar peduncle morphology: CANX, ROBO2
  any structural anomaly of any of the three large paired bundles of nerve fibers that connect the cerebellum to the brain stem (Mammalian Phenotype Ontology, MP_0009976)
mammary gland hypoplasia: KISS1R, LBH, TBX3
  underdevelopment or reduced size of the mammary gland, usually due to a reduced number of cells (Mammalian Phenotype Ontology, MP_0003344)
ocular pterygium: CD36
  abnormal mass of hypertrophied bulbar subconjunctival tissue arising from the conjunctiva of the inner corner of the eye that obstructs vision by growing over the cornea towards the pupil (Mammalian Phenotype Ontology, MP_0003664)
small prostate gland dorsolateral lobe: AHR
  reduced size of the rodent prostate lobe that lies in the triangular area between urethra and seminal vesicle (Mammalian Phenotype Ontology, MP_0009740)
increased late pro-b cell number: RAD50
  greater number of the cells in the B lymphocyte lineage that undergo V-DJ rearrangement of the immunoglobulin heavy chain (Mammalian Phenotype Ontology, MP_0003134)
abnormal metanephric ureteric bud development: BCL2, EMX2, FGF10, LGR4
  any anomaly in the development of the portion of the ureteric bud tube that contributes to the morphogenesis of the metanephros (Mammalian Phenotype Ontology, MP_0011457)
abnormal submandibular lymph node morphology: ATP2B4, CEBPB, PIP, TOP3B, TRAF3IP2
enlarged thyroid gland: DUOX2, MEN1, RET, TG, THRB, TPO
increased vagal neural crest cell apoptosis: SOX10
  increased number of vagal neural crest cells (NCCs) undergoing programmed cell death (Mammalian Phenotype Ontology, MP_0013009)
abnormal secondary polar body morphology: CTTN
  any structural anomaly of the small cell formed by the second meiotic division of oocytes; in mammals, the second polar body may fail to form unless the ovum has been penetrated by a sperm cell (Mammalian Phenotype Ontology, MP_0012738)
increased plasma membrane sphingolipid content: NPC1
  abnormal accumulation of the phospolipids found especially in, but not limited to, the cell membrane of nerve tissue that yield sphingosine, choline, a fatty acid, and phosphoric acid upon hydrolysis (Mammalian Phenotype Ontology, MP_0009588)
midbrain hyperplasia: APAF1, CYCS, IFT88
  overdevelopment or increased size, usually due an increased number of cells associated with the brain region derived from the middle of the three cerebral vesicles of the embryo; this region controls sensory and motor functions in the adult, including eye movement and coordination of auditory and visual reflexes (Mammalian Phenotype Ontology, MP_0000898)
abnormal round window morphology: CHD7, FGFR1, PAX8, RPL38
  any structural anomaly of the opening on the medial wall of the middle ear leading into the cochlea, closed in life by the secondary tympanic membrane; serves to regulate fluid pressure in the inner ear (Mammalian Phenotype Ontology, MP_0004480)
fused tracheal cartilage rings: FGFR2, RARG, TRAF4
  fusion of the 16-20 incomplete rings of hyaline cartilage that form the skeleton of the trachea (Mammalian Phenotype Ontology, MP_0004552)
abnormal zinc homeostasis: SLC30A3, SLC30A4, SLC30A7, SLC30A8, SLC39A14, SLC39A5
  anomaly in the processes involved in the maintenance of an internal equilibrium of zinc that normally is a cofactor in many proteins (Mammalian Phenotype Ontology, MP_0009615)
decreased aorta elastin content: ATP7A, ELN, LOX
  reduction in the physical amount of elastin in the aorta compared to the normal state (Mammalian Phenotype Ontology, MP_0003907)
absent palatine gland: EDAR, SOX2
  absence of the salivary gland of the hard palate (Mammalian Phenotype Ontology, MP_0009533)
increased endometrial gland number: CAV1
  greater than normal numbers of the simple or branched tubular glands found in the mucus membrane of the uterus (Mammalian Phenotype Ontology, MP_0013401)
hypothalamus hyperplasia: APAF1
  overdevelopment or increased size, usually due an increased number of cells in the hypothalamus (Mammalian Phenotype Ontology, MP_0000839)
abnormal coccyx morphology: DACT1, PAPPA2
  any structural anomaly of the rostral-most segment of the vertebral column that is formed by the fusion of three to five coccygeal vertebrae in adult humans and tailless primates (Mammalian Phenotype Ontology, MP_0010114)
abnormal t cell receptor alpha chain v-j recombination: PRKDC
  any anomaly in the process by which V and J gene segments of the T cell receptor alpha chain are recombined (Mammalian Phenotype Ontology, MP_0008756)
abnormal basilar membrane morphology: APOE, KCNQ1, POU4F3
  any structural anomaly in the membrane extending from the bony spiral membrane to the basilar crest of the cochlea; it forms the greater part of the floor of the cochlear duct separating the latter from the scala tympani, and it supports the organ of Corti (Mammalian Phenotype Ontology, MP_0004308)
decreased peroxidase activity: GPX1, GPX3, LRP2, MIR144, MIR451A
  reduced ability to catalyze the reaction: donor + hydrogen peroxide = oxidized donor + 2 H2O (Mammalian Phenotype Ontology, MP_0012580)
abnormal hymen development: VANGL2
  anomaly in the morphogenesis of the thin membrane which may partially occlude the opening of the vagina; often absent in normal females (Mammalian Phenotype Ontology, MP_0003538)
decreased glutathione peroxidase activity: GPX1, GPX3, LRP2
  reduced ability to catalyze the reaction: 2 glutathione + hydrogen peroxide = oxidized glutathione + 2 H2O (Mammalian Phenotype Ontology, MP_0011603)
abnormal spinal cord motile cilium morphology: RFX4
  any structural anomaly of the tiny, motile hair-like projections from the epithelial cells that line the central canal of the spinal cord, which beat in concert and to move cerebrospinal fluid (Mammalian Phenotype Ontology, MP_0011058)
